positive regulation of presynaptic active zone assembly
Mus musculus, Gene Ontology annotations

Any process that activates or increases the frequency, rate or extent of presynaptic active zone assembly.

Identifier: GO:1905520
Synonyms: positive regulation of pre-synaptic active zone assembly; positive regulation of pre-synaptic active zone formation; positive regulation of presynaptic active zone formation; up regulation of pre-synaptic active zone assembly; up regulation of pre-synaptic active zone formation; up regulation of presynaptic active zone assembly
Parent terms: is a regulation of presynaptic active zone assembly; is a positive regulation of presynapse assembly
Regulates: positively regulates presynaptic active zone assembly
Aspect: biological process
Evidence codes: ISO sequence orthology

Genes annotated directly (1):
- Nlgn1 (neuroligin 1): involved in, ISO
